# ZNF543 (zinc finger protein 543)

Organism: Homo sapiens
Source: ChEA3 tissue library, breast
Content: genes co-expressed with the factor in samples of this tissue

Co-expressed genes (300):
SLC60A2, ZNF660, RYR3, USP17L11, BST1, IZUMO2, SLC35F4, SCIMP, UGT3A1, AC005154.7, AC019109.1, USP17L15, AADACL3, DUX4L32, RP11-211A18.1, USP17L8, MST1L, RP11-191H23.1, POLR3K, NKX2-4, HIGD1AP17, RP11-811I15.1, LRRC74A, PNPLA1, STRADBP1,
PSORS1C1, EIF4E1B, CTBP2P4, CTD-2037K23.1, RP11-61K20.1, RPL7P12, POLR3GP2, SPEM2, OR10AA1P, RP11-46D6.4, RP11-344A7.1, FRMPD2, RP11-46D6.5, SPEM1, RP11-567B20.1, AK6P1, RP11-46P12.1, RP11-301G19.2, OR2AQ1P, AC018735.1, IFNWP4, FAM90A22, LL22NC03-84E4.11, RP11-23B5.2, RP11-537H15.4,
FRMPD2B, KRT18P38, RP11-446H18.1, XRCC6P5, IGHEP1, RP11-56P9.6, AC017081.2, RP11-72M10.4, OR7E111P, RPL7P22, RP11-586E1.1, SUN3, POU4F3, RP3-422G23.4, MTCP1, GSTA11P, TUBB1P1, OR5BJ1P, PSORS1C2, OR13K1P, NEXMIF, CLEC4GP1, HMGB3P2, RP11-384D10.1, RP11-81B10.2,
USP17L9P, RP11-393N4.1, FAM90A4P, SPZ1, RP11-432M8.5, ZBTB8B, TUBB8P11, GLB1L, RP11-272G22.3, AP000721.4, SAPCD2P3, TP53TG5, RP11-597D13.7, TLL2, TRIL, FRMPD3, CTC-360J11.7, ARHGAP42P4, HMGB1P39, RP11-321E2.2, PFN1P12, RP1-95L4.3, RP11-485B17.10, TMEM72, CTD-2126E3.5,
TNFRSF9, ZNF843, RP11-687F6.4, TMEM238L, USP17L17, FAM90A24, RPS12P21, SLC1A7, CTD-2530H12.5, PRPF38AP1, MADCAM1, RFTN2, OR7E155P, CH17-13I23.2, BRCC3P1, ZNF583, OTUD4P1, LCE1A, HCAR2, CPQ, ERG, HSPA12A, GJB6, ARHGAP42P5, STX1A,
NF1P8, LRRC37A5P, VNN3P, SYT15, AGMO, ZNF776, CPNE6, IGKV1OR1-1, RUNX3, KB-1027C11.4, RPL21P104, FAM90A2P, FTLP6, AC009487.6, OR4C48P, COQ6, RP1-34L19.1, MSS51, RP11-622O11.5, ZNF473, ANXA13, PRELID3A, RP11-432M8.12, ZNF737, CFAP68,
RP11-59E19.3, RP11-1281K21.3, PRR23C, ZNF620, KYNUP2, THSD7B, RP11-257K9.8, MROH8, OXCT2, USP17L16P, RP11-640M9.4, EFHC1, NF1P6, SLC17A4, CEACAM20, CHST5, USP17L6P, LINC01347, ARPIN, EBPL, MTND2P12, RP3-389A20.2, NICN1, USP17L7, SCAI,
LHX9, MPPE1P1, RP11-359B20.1, RP1-40G4P.1, NDST2, AC073465.1, SYT6, RASGRP4, CH17-60O17.11, IGHVII-44-2D, PPIL3, AS3MT, RP3-336K20__B.2, DUX4L46, USP17L14P, FAM90A10, RP11-134E15.1, RP11-67P15.1, RP11-250H24.6, USP17L2, SLC13A3, RLN3, RP11-362I1.2, FAM90A12, AC012078.2,
AKAP5, ABC7-42404400C24.1, LILRA5, CRIPTO, C5orf47, CTD-2006C1.13, FAM90A9, TAF3, WFDC3, AC004893.10, PFN1P3, REST, RP11-29O6.2, MAK, RP1-273G13.1, MST1P2, PASK, SLC51B, LDB1, RP11-166N6.3, POMGNT1, RPS6P20, MAGOH2P, PSMB3P2, NKAIN3,
CFL1P1, CHRNA3, L1TD1, XRN1, ASPA, ABCB5, AC025335.1, SLC27A5, RPL6P25, USP17L10, FAM161A, RP11-505K9.4, MLECP1, TUBB8P6, KARS1P2, MAGI2, TUBB3P1, TRMT9B, GOLGA8VP, USP45, PFN1P4, MAP1LC3C, RPL3P11, PRDM7, SLC44A3-AS1,
BRDT, OR7E108P, APOBEC3D, ZNF566, IGKV1OR2-118, OR7E116P, VSX1, PRR20A, PRR20B, PRR20D, PRR20E, MRLN, AIRE, ZNF724, OTUD7B, ZNF229, CRAT, RP11-62H7.2, RP11-501C14.9, DENND2A, AC105342.1, ZNF726, PAPOLG, ARMH3, AFAP1,
RP11-266L9.1, IL10, CTD-2651B20.5, ZIK1P1, HSD17B2, OR10AK1P, RP11-680E19.1, ZNF85, PRR20C, ZFP37, NPAS3, AC002310.10, ZNF383, LINC03041, NCBP3, OR7D2, KLHL30, RP11-432M8.9, RNF125, DIP2C-AS1, ZNF708, TUBB8P5, USP9YP4, CLPX, ZNF772
